abnormality of cholesterol metabolism
Homo sapiens, Harmonizome dataset HPO Gene-Disease Associations

Link: http://compbio.charite.de/hpoweb/showterm?id=HP:0003107
Set type: phenotype
Association: gene-phenotype associations by mapping disease genes to disease phenotypes
Measurement: association by data aggregation

Genes (46):
ABCA1, ABCG5, ABCG8, ALMS1, ANGPTL3, APOA1, APOA5, APOB, APOC3, APOE, APTX, CAV1, CCT5, CETP, CYP27A1, DHCR24, DHCR7, DYRK1B, EBP, HSD3B7, JAG1, LBR, LCAT, LDLRAP1, LIPA,
LMNA, LPL, MTTP, NPC1, NPC2, NSDHL, OCRL, PANK2, PCSK9, PEX12, PHKA2, PMM2, PPARG, PPP1R3A, RAI1, SAR1B, SC5D, SLC25A13, SMPD1, TTPA, UBR1
